piRNA-mediated heterochromatin formation
Mus musculus, Gene Ontology annotations

The formation of heterochromatin into a heterochromatin domain, enriched in histone H3 methylated on lysine 9 (H3K9me), by a process mediated by a Piwi-associated RNA (piRNA).

Identifier: GO:0140966
Synonyms: piRNA-directed heterochromatin formation; piwiRNA-directed heterochromatin formation
Parent terms: is a regulatory ncRNA-mediated heterochromatin formation
Child terms with annotated genes: transposable element silencing by piRNA-mediated heterochromatin formation (6); gene silencing by piRNA-directed DNA methylation (18)
Aspect: biological process
Evidence codes: IEA electronic annotation

Genes annotated directly (3):
- Piwil1 (piwi-like RNA-mediated gene silencing 1): involved in, IEA
- Piwil2 (piwi-like RNA-mediated gene silencing 2): involved in, IEA
- Piwil4 (piwi-like RNA-mediated gene silencing 4): involved in, IEA

Further genes annotated to more specific terms (16):
Tex15, Dnmt3l, Fkbp6, Mael, Gm52993, Spocd1, Dnmt3b, Tdrd9, Dnmt3c, Ddx4, Dnmt3a, Tdrd12, Tdrd1, Tdrd5, Spin1, Mov10l1
